dCMP kinase activity
Homo sapiens, Gene Ontology annotations

Catalysis of the reaction: ATP + dCMP = ADP + dCDP.

Identifier: GO:0036431
Synonyms: ATP:dCMP phosphotransferase activity
Parent terms: is a deoxynucleoside phosphate kinase activity, ATP as phosphate donor
Aspect: molecular function
Evidence codes: EXP inferred from experiment; IDA direct assay; IEA electronic annotation

Genes annotated directly (6):
- AK4 (adenylate kinase 4): enables, EXP PMID:19766732; IEA
- AK7 (adenylate kinase 7): enables, IDA PMID:21080915
- AK8 (adenylate kinase 8): enables, IDA PMID:21080915
- AK9 (adenylate kinase 9): enables, EXP PMID:23416111; IEA
- CMPK1 (cytidine/uridine monophosphate kinase 1): enables, IEA
- CMPK2 (cytidine/uridine monophosphate kinase 2): enables, IEA
